Organism: Homo sapiens
Source: Harmonizome dataset DISEASES Text-mining Gene-Disease Association Evidence Scores
Set type: disease
Association: gene-disease associations from automated text-mining of biomedical literature
Measurement: association by text-mining

Genes (471):
RET, EDNRB, EDN3, HTR3A, SOX10, GDNF, ACHE, ZEB2, TAC1, GUCY2C, PYY, PHOX2B, MLN, OPRM1, NPR1, VIP, APOLD1, NRTN, GFRA1, CCK, SLC6A4, HTR4, CALB2, ATP12A, ATP4A,
L1CAM, PSPN, ECE1, ELAVL3, NPS, CALCA, GIT2, MNX1, RASGEF1A, HOXB5, MLNR, NPY, SST, ENO2, PHACTR4, ARTN, PAX3, KIF26A, NOD2, NKTR, CYP2D7, BCHE, CYP2D6, PECR, NRSN1,
ALB, GAL, QTMAN, GFRA2, TPH1, SYP, SEMA3D, SRY, CLCN2, GHRL, CD79A, KIFBP, PPY, MITF, ITM2B, MGP, THRA, NRG1, PTH, FGF19, NTF3, CHGA, ALPP, TRPV1, TH,
ALPG, ALPL, NTS, CHAT, PIGV, KLB, CFTR, RBPMS2, DBH, CAMP, CRP, HOXA4, CCKAR, SI, MME, GAST, PDPR, FTH1, FTL, SLC10A2, MED12, TNFSF15, MYL6, PROKR1, ATG4C,
ACE, KCNMA1, ARRB1, TACR1, INS, AEBP2, SOCS7, B3GAT1, CHRM3, PPIG, ATP5PF, POU2AF2, CPOX, GRP, PNOC, MECP2, GFRA4, GPBAR1, NGFR, CSGALNACT2, DPF3, SLC24A5, MBTPS2, MGAM, GIT1,
NCAM1, PDS5A, DECR1, MYO18A, GOT1, GOT2, TLX3, EDEM2, TACR3, DRC5, EDNRA, NTN3, PIGO, EGR2, CSN1S1, COLCA1, PRAMEF20, GPR161, FRS2, PER1, GFRA3, ATG16L1, KLK3, CD34, LY96,
NXPH1, PGAP2, GNB3, AQP3, SVEP1, ARHGAP15, FAAH, GCG, SLC7A2, TACR2, TF, SNAI2, SEMA3A, INTS5, KCTD5, NRG3, ARRB2, LCT, LRRK2, FGFR4, HOXA13, PKNOX2, FOS, KPTN, CCKBR,
TNF, PER2, DPP4, TRPA1, TTR, P2RX3, CAPS2, PDIA4, SAE1, FLNA, TBXT, CYP2C9, SLC18A3, PSMG1, MIEN1, PDS5B, PDYN, FABP7, TCF4, GRB2, NUFIP1, AMER1, ARHGEF3, MUC2, IGLV5-52,
NTRK3, CAPN8, HMOX2, PRKX, IGLV2-14, USP15, NALCN, NDUFS4, COL4A6, IL1B, UPF3B, TCOF1, ASCL1, COMT, MED4, SLCO6A1, HMBS, CCL16, IGLV3-10, NOG, BMP4, FGF2, KCNN3, PTGER4, CTNNAL1,
PTPN7, AOX1, MYO5A, CYP1A2, WNT8A, KRT7, ARNT2, IQGAP2, STYK1, ARMC10, PSTPIP1, SLC6A20, NPAS4, CYP3A4, WNT8B, ITGA2, NEFH, BCKDHB, HRAS, NLGN2, NR1H4, NKX2-1, HLA-G, CLDN1, PNP,
HRH2, SLC22A4, OPRK1, ARAP2, LTF, NHS, MPLKIP, CTSD, OPRD1, SHH, PNLIP, DEFA6, CD4, PRRC2A, MAP9, HS3ST2, THEM4, KITLG, REN, IGLL5, SOX8, SNRNP70, IRGM, THRB, ADRA2A,
GGT1, FOXF2, LAX1, KDELR1, XPO4, ELSPBP1, LPCAT2, CTSC, GRK4, CALB1, CYP4V2, PTGS2, CRH, SNRPD1, ALK, CACNA1C, PANX2, C11orf40, PDLIM5, BMPR1A, NOL3, CHD3, IL2, SLC8A2, OVGP1,
NDUFS7, KRT20, DTNA, CYP2B6, PURA, PRLH, F2RL1, SRC, BMP10, ATP1B1, AKAP5, RNF25, ZNF365, NPR2, VPS72, PIK3C2A, CRHR1, AKT1, FECH, FAT4, GNRH1, JAG2, KCNQ5, JMJD6, GLRA1,
SLC26A3, DEFB1, TAS2R38, BDNF, NEFM, GJB6, OR10R2, MYLIP, ERCC8, POMC, HBA2, S100B, GREM2, ARSH, OCLN, IL6, KCNIP4, TMC1, HSPG2, FLOT2, PFAS, CD59, SH2B1, PEX14, LCK,
LCA10, SEMA3C, HOXB3, TFAP2C, LAMA5, NTRK1, NES, SYN1, KYNU, PTCH1, DSCAM, SH3BP5, BBS12, ECE2, NLGN1, STMN2, MYOF, CNTN6, CNTFR, ABCC9, DVL3, SMURF1, IHH, BMP5, PROK1,
ALDH1A2, PHOX2A, HOXD9, B2M, MAPK10, HSF4, HAND2, VGF, NPAT, ACP2, PLEK, GAP43, WNT3A, PARD6A, MKI67, NEU2, MMP14, SIM2, BBS2, CCNB2, SMTN, GRB10, TNC, ANGPTL3, ADCYAP1,
BMP2, MMP1, NOS2, DNTT, OCA2, TYR, AKR1D1, RAB38, GUSB, DHRS2, CALD1, CDAN1, RNF19B, TRH, NR1D1, TUBB2A, STPG1, SHKBP1, SLC25A3, WRNIP1, CYP2C8, FABP6, SLC6A2, GABRE, AVP,
UCHL1, TLX1, TUBB, NCBP1, CLEC2A, CDH1, PLEKHG5, APOB, JPT1, SP9, CRPPA, CYP2C19, CCNT1, FBXO42, TRO, DPP6, HTR1A, CANX, TCHH, AKR1C4, PHF20, COL3A1, IL1RN, NOS1, FOXF1,
NCOA3, MAOA, AQP9, IGLV5-48, PLS3, PARP2, TAC3, DFFA, F2, HDAC8, SPAG7, NDUFB8, TMEM245, RAET1E, THRSP, HMGA2, AQP4, DUSP3, KRT84, HDAC2, LYL1

Gene list: colonic disease
